# Bcl11a (BCL11 transcription factor A)

Organism: Mus musculus
Source: DoRothEA
Confidence scale: A (highest, curated) to E (lowest, predicted from motifs or co-expression)

Confidence C, positive mode of regulation (34):
- Ampd3 (adenosine monophosphate deaminase 3)
- Cacna1e (calcium channel, voltage-dependent, R type, alpha 1E subunit)
- Ccdc88c (coiled-coil domain containing 88C)
- Cdyl (chromodomain protein, Y chromosome-like)
- Cntnap2 (contactin associated protein-like 2)
- Elmo1 (engulfment and cell motility 1)
- Ephb1 (Eph receptor B1)
- Etv6 (ets variant 6)
- Gdi2 (GDP dissociation inhibitor 2)
- Gpr15 (G protein-coupled receptor 15)
- Igf1r (insulin-like growth factor I receptor)
- Jarid2 (jumonji and AT-rich interaction domain containing 2)
- Kdm2b (lysine (K)-specific demethylase 2B)
- Klhl6 (kelch-like 6)
- Lcp1 (lymphocyte cytosolic protein 1)
- Map3k8 (mitogen-activated protein kinase kinase kinase 8)
- Nfic (nuclear factor I/C)
- Obscn (obscurin, cytoskeletal calmodulin and titin-interacting RhoGEF)
- Pax5 (paired box 5)
- Pde1c (phosphodiesterase 1C)
- Pik3ap1 (phosphoinositide-3-kinase adaptor protein 1)
- Ppp2r5c (protein phosphatase 2, regulatory subunit B', gamma)
- Prkcb (protein kinase C, beta)
- Runx3 (runt related transcription factor 3)
- Slc12a8 (solute carrier family 12 (potassium/chloride transporters), member 8)
- Sorl1 (sortilin-related receptor, LDLR class A repeats-containing)
- Sp100 (nuclear antigen Sp100)
- Syne2 (spectrin repeat containing, nuclear envelope 2)
- Tbc1d4 (TBC1 domain family, member 4)
- Tle4 (transducin-like enhancer of split 4)
- Trak1 (trafficking protein, kinesin binding 1)
- Zfp365 (zinc finger protein 365)
- Zmiz1 (zinc finger, MIZ-type containing 1)
- Zmynd8 (zinc finger, MYND-type containing 8)
